Organism: Mus musculus
Source: miEAA, miRWalk GO mature

microRNAs (1):
mmu-miR-340-5p

microRNA set: GO0071458 integral to cytosolic side of endoplasmic reticulum membrane
